microRNA set: RCN2
Species: Homo sapiens
Database: miEAA, NPInter mature

microRNAs (144):
hsa-miR-100-5p, hsa-miR-101-3p, hsa-miR-105-3p, hsa-miR-106a-3p, hsa-miR-1197, hsa-miR-1229-3p, hsa-miR-1248, hsa-miR-125a-3p, hsa-miR-125b-5p, hsa-miR-1270, hsa-miR-1271-5p, hsa-miR-1278, hsa-miR-1279, hsa-miR-1284, hsa-miR-129-1-3p, hsa-miR-129-2-3p, hsa-miR-1297, hsa-miR-1305, hsa-miR-136-3p, hsa-miR-138-1-3p, hsa-miR-138-2-3p, hsa-miR-142-3p, hsa-miR-144-3p, hsa-miR-145-3p, hsa-miR-148a-3p,
hsa-miR-148b-3p, hsa-miR-154-3p, hsa-miR-155-3p, hsa-miR-15b-5p, hsa-miR-16-2-3p, hsa-miR-17-3p, hsa-miR-181d-5p, hsa-miR-182-3p, hsa-miR-183-3p, hsa-miR-186-3p, hsa-miR-195-3p, hsa-miR-197-3p, hsa-miR-19a-3p, hsa-miR-19b-1-5p, hsa-miR-204-5p, hsa-miR-205-3p, hsa-miR-20a-3p, hsa-miR-211-5p, hsa-miR-214-3p, hsa-miR-223-3p, hsa-miR-26a-2-3p, hsa-miR-26b-3p, hsa-miR-29b-2-5p, hsa-miR-300, hsa-miR-302a-3p,
hsa-miR-302b-3p, hsa-miR-302d-3p, hsa-miR-302f, hsa-miR-3065-3p, hsa-miR-30a-3p, hsa-miR-30b-3p, hsa-miR-30c-1-3p, hsa-miR-30d-3p, hsa-miR-30e-3p, hsa-miR-3121-3p, hsa-miR-3134, hsa-miR-3138, hsa-miR-3145-3p, hsa-miR-3146, hsa-miR-3153, hsa-miR-3163, hsa-miR-3167, hsa-miR-3168, hsa-miR-323a-3p, hsa-miR-323b-3p, hsa-miR-330-3p, hsa-miR-335-3p, hsa-miR-338-3p, hsa-miR-339-3p, hsa-miR-340-3p,
hsa-miR-34b-3p, hsa-miR-34c-3p, hsa-miR-365a-3p, hsa-miR-365b-3p, hsa-miR-371a-3p, hsa-miR-373-3p, hsa-miR-374a-3p, hsa-miR-374b-3p, hsa-miR-377-3p, hsa-miR-381-3p, hsa-miR-410-3p, hsa-miR-423-3p, hsa-miR-4269, hsa-miR-4275, hsa-miR-4277, hsa-miR-4282, hsa-miR-4307, hsa-miR-4319, hsa-miR-4465, hsa-miR-448, hsa-miR-454-3p, hsa-miR-485-3p, hsa-miR-487a-3p, hsa-miR-491-3p, hsa-miR-493-3p,
hsa-miR-494-3p, hsa-miR-495-3p, hsa-miR-496, hsa-miR-497-3p, hsa-miR-498-5p, hsa-miR-501-3p, hsa-miR-518a-3p, hsa-miR-520d-3p, hsa-miR-524-3p, hsa-miR-526b-3p, hsa-miR-527, hsa-miR-532-3p, hsa-miR-548c-3p, hsa-miR-548d-3p, hsa-miR-548m, hsa-miR-548p, hsa-miR-548u, hsa-miR-548v, hsa-miR-548x-3p, hsa-miR-5590-3p, hsa-miR-561-3p, hsa-miR-570-3p, hsa-miR-579-3p, hsa-miR-589-3p, hsa-miR-592,
hsa-miR-616-3p, hsa-miR-625-3p, hsa-miR-651-5p, hsa-miR-655-3p, hsa-miR-656-3p, hsa-miR-668-3p, hsa-miR-7-1-3p, hsa-miR-7-2-3p, hsa-miR-770-5p, hsa-miR-874-3p, hsa-miR-876-5p, hsa-miR-888-3p, hsa-miR-889-3p, hsa-miR-93-3p, hsa-miR-934, hsa-miR-944, hsa-miR-96-3p, hsa-miR-99a-3p, hsa-miR-99b-3p
